Organism: Homo sapiens
Source: miEAA, NPInter mature

microRNAs (48):
- hsa-miR-106a-3p
- hsa-miR-106b-3p
- hsa-miR-1264
- hsa-miR-1279
- hsa-miR-137-3p
- hsa-miR-154-3p
- hsa-miR-17-3p
- hsa-miR-183-3p
- hsa-miR-18a-3p
- hsa-miR-18b-5p
- hsa-miR-20a-3p
- hsa-miR-20b-3p
- hsa-miR-219a-1-3p
- hsa-miR-221-3p
- hsa-miR-223-3p
- hsa-miR-24-1-5p
- hsa-miR-27b-3p
- hsa-miR-28-3p
- hsa-miR-298
- hsa-miR-302a-3p
- hsa-miR-302b-3p
- hsa-miR-302c-3p
- hsa-miR-302d-3p
- hsa-miR-3140-3p
- hsa-miR-3167
- hsa-miR-361-3p
- hsa-miR-373-3p
- hsa-miR-376a-5p
- hsa-miR-378a-3p
- hsa-miR-4276
- hsa-miR-4307
- hsa-miR-431-3p
- hsa-miR-449c-3p
- hsa-miR-450b-3p
- hsa-miR-4735-5p
- hsa-miR-489-3p
- hsa-miR-496
- hsa-miR-520b-3p
- hsa-miR-520c-3p
- hsa-miR-520g-3p
- hsa-miR-520h
- hsa-miR-526b-3p
- hsa-miR-548b-3p
- hsa-miR-627-5p
- hsa-miR-708-3p
- hsa-miR-767-3p
- hsa-miR-93-3p
- hsa-miR-96-3p

microRNA set: RPAP2
